IL7R T helper cell, Bile duct, Cholangiocarcinoma
Homo sapiens, CellMarker 2.0

Papers: PNOC Expressed by B Cells in Cholangiocarcinoma Was Survival Related and LAIR2 Could Be a T Cell Exhaustion Biomarker in Tumor Microenvironment: Characterization of Immune Microenvironment Combining Single-Cell and Bulk Sequencing Technology. Frontiers in immunology 2021 (PMID 33841428)
Tissue: Bile duct
Condition: Cholangiocarcinoma

Marker genes (9):
- CD40LG (CD40 ligand): experiment (PMID 33841428)
- GZMK (granzyme K): experiment (PMID 33841428)
- IL14R: experiment (PMID 33841428)
- PRF8: experiment (PMID 33841428)
- GZMA (granzyme A): experiment (PMID 33841428)
- CD69 (CD69 molecule): experiment (PMID 33841428)
- GZMH (granzyme H): experiment (PMID 33841428)
- CD3D (CD3 delta subunit of T-cell receptor complex): experiment (PMID 33841428)
- IFNG (interferon gamma): experiment (PMID 33841428)
